Organism: Aspergillus nidulans FGSC A4
Source: Gene Ontology annotations
Aspect: biological process
Evidence codes: IBA biological aspect of ancestor

Genes annotated directly: involved in, IBA (4):
- ANIA_08525 (uncharacterized protein)
- ANIA_00403 (putative pyridine nucleotide-disulfide oxidoreductase AMID-like)
- ANIA_09315 (NAD(P)/FAD-dependent oxidoreductase)
- ANIA_00394 (uncharacterized protein)

GO term: negative regulation of ferroptosis
Any process that stops, prevents, or reduces the frequency, rate or extent of ferroptosis.
Identifier: GO:0110076
Parent terms: is a negative regulation of programmed cell death; is a regulation of ferroptosis
Regulates: negatively regulates ferroptosis
